Organism: Homo sapiens
Source: Enrichr library BioPlex 2017
Set type: proteins that physically interact with the named protein or belong to its complex
Resource: http://bioplex.hms.harvard.edu/

Genes (23):
BMP1 CCDC120 CRIPTO GGH GLIPR1L2 GPS2 HLA-DPB1 HPF1 IKZF1 INSL6 LILRB4 MMP7 MRPL4 NAXD NFATC1 PIGT PRG2 PRG3 RMND5A SFRP2 SUCLA2 TIGD5 TLE4

Gene set: MKLN1
